Organism: Homo sapiens
Source: Harmonizome dataset HPO Gene-Disease Associations
Set type: phenotype
Association: gene-phenotype associations by mapping disease genes to disease phenotypes
Measurement: association by data aggregation

Genes (21):
ZNF513, RPE65, NMNAT1, BEST1, TOPORS, PDE6A, USH2A, AIPL1, ABCA4, EYS, RPGRIP1, CERKL, SNRNP200, FSCN2, RGR, TTC8, PDE6G, PCARE, CLRN1, IDH3B, PRCD

Gene set: attenuation of retinal blood vessels
Link: http://compbio.charite.de/hpoweb/showterm?id=HP:0007843
